Set: Kidney Tubule Cell Kidney CL:1000507
Species: Mus musculus
Database: Enrichr library Tabula Muris
Set type: marker genes of a cell type
Resource: https://tabula-muris.ds.czbiohub.org/

Genes (81):
Acy3, Aldh6a1, Aldh8a1, Aldob, Ass1, Atp1b1, Bdh2, Cd63, Cda, Cdh16, Cela1, Chchd10, Chpt1, Cisd1, Cldn10, Cox6c, Cryl1, Cryz, Dbi, Ddah1, Dnase1, Ephx2, Fah, Fbp1, Folr1,
Fut9, Fxyd2, Gas2, Gcdh, Glyat, Gpx3, Gsta2, Guca2b, Hao2, Hgd, Hint2, Idh1, Igfbp7, Kcnj15, Khk, Ldhb, Lrp2, Mdh1, Mep1a, Miox, Msra, Ndrg1, Oxct1, Pah, Pcbd1,
Pck1, Pdzk1, Pdzk1ip1, Pecr, Ggt1, Prdx5, Pter, Rab3ip, Selenbp1, Spp1, Slc13a1, Slc17a1, Slc22a1, Slc22a12, Slc22a6, Slc22a8, Slc27a2, Slc34a1, Slc4a4, Slc5a2, Slc67a1, Sod2, Sod3, Sord, Spp2,
Stard10, Me1, Tmem174, Ttc36, Ugt3a2, Xylb
